Reston ebolavirus - Reston (1989): curated Gene Ontology annotations
Source: UniProt-GOA
Evidence codes: IDA direct assay; ISS sequence or structural similarity

negative stranded viral RNA replication (biological process, GO:0039689)
- L (RNA-directed RNA polymerase L): involved in, ISS

negative stranded viral RNA transcription (biological process, GO:0039697)
- L: involved in, ISS

GTPase activity (molecular function, GO:0003924)
- L: enables, ISS

extracellular region (cellular component, GO:0005576)
- GP (Pre-small/secreted glycoprotein): located in, ISS

host cell cytoplasm (cellular component, GO:0030430)
- NP (Nucleoprotein): located in, ISS
- VP30 (Transcriptional activator VP30): located in, ISS

host cell endomembrane system (cellular component, GO:0033645)
- VP40 (Matrix protein VP40): located in, ISS

host cell late endosome membrane (cellular component, GO:0044185)
- VP40: located in, ISS

host cell plasma membrane (cellular component, GO:0020002)
- GP: located in, ISS
- VP40: located in, ISS

viral nucleocapsid (cellular component, GO:0019013)
- NP: part of, IDA PMID:23062147

virion membrane (cellular component, GO:0055036)
- GP: located in, ISS
- VP40: located in, ISS
